Gene set: VERAPAMIL
Species: Homo sapiens
Database: Enrichr library DGIdb Drug Targets 2024
Set type: protein targets of a drug or compound
Resource: https://dgidb.org/

Genes (33):
- ABCB1 (ATP binding cassette subfamily B member 1)
- ABCC1 (ATP binding cassette subfamily C member 1 (ABCC1 blood group))
- BAX (BCL2 associated X, apoptosis regulator)
- CACNA1C (calcium voltage-gated channel subunit alpha1 C)
- CACNA1D (calcium voltage-gated channel subunit alpha1 D)
- CACNA1F (calcium voltage-gated channel subunit alpha1 F)
- CACNA1G (calcium voltage-gated channel subunit alpha1 G)
- CACNA1I (calcium voltage-gated channel subunit alpha1 I)
- CACNA1S (calcium voltage-gated channel subunit alpha1 S)
- CACNB1 (calcium voltage-gated channel auxiliary subunit beta 1)
- CACNB2 (calcium voltage-gated channel auxiliary subunit beta 2)
- CACNB3 (calcium voltage-gated channel auxiliary subunit beta 3)
- CACNB4 (calcium voltage-gated channel auxiliary subunit beta 4)
- CACNG1 (calcium voltage-gated channel auxiliary subunit gamma 1)
- CXCL8 (C-X-C motif chemokine ligand 8)
- CYP3A4 (cytochrome P450 family 3 subfamily A member 4)
- GRK4 (G protein-coupled receptor kinase 4)
- GRK5 (G protein-coupled receptor kinase 5)
- GSTP1 (glutathione S-transferase pi 1)
- IL1B (interleukin 1 beta)
- IL2RA (interleukin 2 receptor subunit alpha)
- KCNA4 (potassium voltage-gated channel subfamily A member 4)
- KCNIP1 (potassium voltage-gated channel interacting protein 1)
- KCNMB1 (potassium calcium-activated channel subfamily M regulatory beta subunit 1)
- LDLR (low density lipoprotein receptor)
- MYC (MYC proto-oncogene, bHLH transcription factor)
- NOS1AP (nitric oxide synthase 1 adaptor protein)
- NR1H3 (nuclear receptor subfamily 1 group H member 3)
- PLAU (plasminogen activator, urokinase)
- PTPRD (protein tyrosine phosphatase receptor type D)
- SLC2A4 (solute carrier family 2 member 4)
- TGFB1 (transforming growth factor beta 1)
- TYMS (thymidylate synthetase)
